Compound: NSC 207895
Species: Homo sapiens
Database: Probes & Drugs

Targets (13):
- HTT (huntingtin): biochemical pActivity 5.25
- FBXO3 (F-box protein 3): biochemical pActivity 4.9
- MEN1 (menin 1): biochemical pActivity 4.5
- KDM4E (lysine demethylase 4E): biochemical pActivity 4.85
- MAPK1 (mitogen-activated protein kinase 1): biochemical pActivity 5.0
- USP2 (ubiquitin specific peptidase 2): biochemical pActivity 4.85
- TGR: biochemical pActivity 4.35
- NPSR1 (neuropeptide S receptor 1): biochemical pActivity 5.0
- KMT2A (lysine methyltransferase 2A): biochemical pActivity 4.35
- MAPT (microtubule associated protein tau): biochemical pActivity 4.9
- ATM (ATM serine/threonine kinase): biochemical pActivity 4.8
- S100A4 (S100 calcium binding protein A4): biochemical pActivity 5.48
- RORC (RAR related orphan receptor C): biochemical pActivity 5.58
